Organism: Sus scrofa
Source: Gene Ontology annotations
Aspect: biological process
Evidence codes: IEA electronic annotation

Genes annotated directly (1):
- DERA (deoxyribose-phosphate aldolase): involved in, IEA

Further genes annotated to more specific terms (17):
URAD, NT5C1A, UPP2, DPYD, DCTPP1, SAMHD1, ITPA, XDH, DPYS, NUDT18, NT5C, DUT, ADA, CDA, NT5M, GDA, NUDT15

GO term: deoxyribose phosphate catabolic process
The chemical reactions and pathways resulting in the breakdown of deoxyribose phosphate, the phosphorylated sugar 2-deoxy-erythro-pentose.
Identifier: GO:0046386
Synonyms: deoxyribose phosphate breakdown; deoxyribose phosphate catabolism; deoxyribose phosphate degradation
Parent terms: is a organophosphate catabolic process; is a carbohydrate derivative catabolic process
Child terms with annotated genes: purine deoxyribonucleotide catabolic process (10); deoxyribonucleoside triphosphate catabolic process (5); pyrimidine deoxyribonucleotide catabolic process (8)
